# partial atrioventricular septal defect without ventricular hypoplasia

Organism: Homo sapiens
Source: GenCC gene-disease validity submissions

Genes (1):
- CRELD1 (CRELD disulfide isomerase 1): supportive (autosomal dominant, Orphanet) PMID:12632326 PMID:15096951

Identifier: MONDO:0035556
